Transcription factor: NR1D2 (nuclear receptor subfamily 1 group D member 2)
Species: Homo sapiens
Database: ChEA3 tissue library, urinary
Content: genes co-expressed with the factor in samples of this tissue

Co-expressed genes (299):
PDIK1L, RP11-561O4.1, RP11-329A14.1, RMND5A, STRN, JMY, DCUN1D1, RP11-50D9.1, FBXO28, RP11-157D18.2, RLF, FEM1B, USP38, FAR2P3, ZNF654, USP46, MAP3K2, RP11-476C8.2, RSBN1, VTI1BP2, ZC3H11A, CSDE1, DCAF17, SMAD5, ZBTB41,
BBX, GSK3B, TSLIG2, ZMYM1, PIK3CA, FANCD2P2, SLC25A38P1, HNRNPKP2, PURB, RP11-565J7.1, PPP4R3A, PAICSP5, RHOQP2, PUM2, RP11-436P7.2, VAMP4, CNOT6L, ASTE1, ZNF678, MSL2, STAG2, EEF1A1P14, WDR26, PLEKHA3, MYNN,
PPP1CB, SETD2, ZYG11B, OSTCP2, RP11-566F5.2, ZNF680P1, AC136352.2, TWF1P1, QRSL1P2, CEP170P1, YME1L1P1, SACM1L, RP11-170L3.5, PPM1L, UHMK1, RP11-124D9.1, PIP5K1P2, CGGBP1, CTC-535M15.1, IPO7P1, FAM231B, RP11-757H14.2, WBP1LP8, CTC-303L1.1, KB-67B5.12,
AC078899.1, ABCA11P, AC019129.1, DENND1B, LPAR4, FGFR3P6, PRPF38AP2, SLC2A3P2, AC010878.3, RP11-507K13.4, CH507-210P18.3, OR7E163P, SLC25A5P3, ZNF197, TMEM14DP, FAM20B, RP11-160C18.5, CCNJP2, ZNF501, PCMTD1P2, RP11-15H20.2, RP1-212G6.4, AC002519.6, BTBD8, SH3GLB1,
RP11-420K14.1, EEF1A1P19, RP11-15P13.1, SENP2, RPL7P21, RP11-175E9.2, SPCS2P3, ZNF644, SLC35G3, TERF1P5, HSPA8P4, RP11-551G24.2, CTC-463N11.1, ASXL2, RPL5P20, RP11-182N22.7, RP11-300D11.3, RPSAP65, RP11-384B12.3, FBXO11, TMPPE, PREPL, AGGF1P3, RPL7AP71, AC073055.2,
CTC-308K20.3, RPS7P12, PHKA1P1, EIF3LP1, RP11-613H2.2, POTEA, ARL6, ACTL7A, RP11-317N8.4, EPS15, SMIM13, CTD-2290P7.1, RP11-351I21.7, NFXL1, EDEM3, DCAF1, GXYLT1, HSPA8P11, RPL27AP8, LATS1, ZZZ3, H3P44, RPL3P12, RP11-332G1.1, EEF1A1P9,
SLC25A36, SYDE2, ZBED6, PRPS1L1, SOCS4, ZFYVE9, LPGAT1, SRP68P2, RP11-249L21.4, TPM4P1, OSBPL11, WIZP1, APPL1, FAM117B, ZNF519P3, VDAC1P1, XRCC6P3, FPGT, USP24, HNRNPLP1, GS1-259H13.7, PRMT9, ZBTB11, RPS15AP36, AKT3,
RP11-478B9.3, SLC16A14, PAICSP4, PDZD8, BICD1P1, LIN54, YOD1, EEIG2, ZPR1, GORAB, CTD-2272G21.2, RP11-25H11.1, TASOR, CCSAP, AC009302.2, DDI2, ZSCAN20, SP3, AC080125.1, USP53, NEK7, CCDC39, RC3H2, ZDBF2, RPL37AP1,
CTD-2319I12.3, ZBTB26, FCF1P2, ZNF148, ARL5AP4, GNPDA2, RYBP, E2F6P3, PKN2, LL0XNC01-221F2.2, AASDH, ACVR1C, KBTBD8, SOS1, CNOT6, RPL9P28, EXOC8, FBXO45, RP11-100N21.1, UBP1, KLHL11, DCP2, HECA, SF3B1, DCAF13P3,
KRT18P65, RBMXP2, THAP12P8, RP5-874C20.7, UBE3AP2, ZNF734P, AP1AR, PRKAB2, RPL21P110, PPP3R1, HNRNPABP1, THAP12, KHSRPP1, RPL5P9, BMPR1AP2, HSPA8P5, RPL7P14, TRMT13, CHCHD2P9, BCAS2P2, AC007256.5, METTL14, GPBP1L1, RP1-224A6.8, ZC3H11B,
STAM2, PIK3R4, UBBP2, FKBP4P1, ATF2, CCNJP1, NPM1P27, HNRNPA1P32, CTBP2P4, RLIM, RBBP4P5, CHML, RP11-177C12.1, EEF1A1P11, KAT2B, RP11-723O4.6, ZBTB49, RP11-775J23.2, MOB1B, HNRNPA1P61, FOXN2, RALGPS2, RCHY1, WDR47, AC069063.2,
ARFIP1, KIF1B, SERTAD4, AL022397.1, RBAK, RP11-225N10.3, RP11-419L20.2, ATP11B, RP11-586E1.1, MIER1, RP11-536C10.12, WDR48, ROPN1B, SPAST, PIKFYVE, KLHL8, RAB6C, CCNT1, EEF1B2P8, WDR35, SLAIN2, ZNF614, RP11-296O14.2, RP11-315D13.1
